Organism: Homo sapiens
Source: Probes & Drugs

Targets (6):
- PSEN2 (presenilin 2): biochemical pActivity 9.3; cellular pActivity 9.62
- NCSTN (nicastrin): biochemical pActivity 9.3; cellular pActivity 9.62
- PSENEN (presenilin enhancer, gamma-secretase subunit): biochemical pActivity 9.3; cellular pActivity 9.62
- APH1A (aph-1A gamma-secretase subunit): biochemical pActivity 9.3; cellular pActivity 9.62
- PSEN1 (presenilin 1): biochemical pActivity 9.3; cellular pActivity 9.62
- APH1B (aph-1B gamma-secretase subunit): biochemical pActivity 9.3; cellular pActivity 9.62

Compound: MRK-003
